# Myofibroblast, Lung, Non-Small Cell Lung Cancer

Organism: Homo sapiens
Source: CellMarker 2.0
Tissue: Lung
Condition: Non-Small Cell Lung Cancer

Marker genes (1):
- αSMA: experiment (PMID 34624218)

Cell Ontology: CL:0000186
Papers: Three subtypes of lung cancer fibroblasts define distinct therapeutic paradigms. Cancer cell 2021 (PMID 34624218)
